# ventricular trabecula myocardium morphogenesis

Organism: Macaca mulatta
Source: Gene Ontology annotations
Aspect: biological process
Evidence codes: IEA electronic annotation

The process in which the anatomical structures of the trabecular cardiac ventricle muscle are generated and organized.

Genes annotated directly: involved in, IEA (10):
- RBPJ (recombination signal binding protein for immunoglobulin kappa J region)
- TGFBR1 (transforming growth factor beta receptor 1)
- DLL4 (delta like canonical Notch ligand 4)
- BMPR1A (bone morphogenetic protein receptor type 1A)
- MED1 (mediator complex subunit 1)
- ENG (endoglin)
- TGFB2 (transforming growth factor beta 2)
- FOXH1 (forkhead box H1)
- NOTCH1 (notch receptor 1)
- NRG1 (neuregulin 1)

Identifier: GO:0003222
Parent terms: is a ventricular cardiac muscle tissue morphogenesis; is a heart trabecula morphogenesis
